Organism: Homo sapiens
Source: KEA3, The Kinase Library library
Content: substrates predicted from peptide-array kinase motifs

Predicted substrates (780):
ABL1, ABLIM3, ABTB3, ACIN1, ADAM15, ADAM9, ADD2, ADD3, ADRB1, AFAP1, AFDN, AFF4, AFG2A, AGGF1, AHNAK, AKAP12, AKT1S1, ALDH1A3, ALKBH5, AMOTL1, ANKRD34A, ANKS1A, ANO6, ANP32B, AP1AR,
APBA1, APC, APOBEC3B, APOBR, APTX, AQP5, ARCN1, AREL1, ARHGAP21, ARHGAP22, ARHGAP23, ARHGAP26, ARHGAP27, ARHGAP39, ARHGEF11, ARHGEF12, ARHGEF17, ARHGEF26, ARHGEF6, ARHGEF7, ARID1A, ARMC1, ATF7, ATF7-NPFF, ATF7IP,
ATP1A1, ATP1B4, ATP7A, ATR, ATRX, AUTS2, BAD, BAG6, BAHD1, BCL6, BCL7A, BCLAF1, BCLAF3, BCOR, BCORL1, BCR, BEGAIN, BIN2, BIVM, BLM, BOD1L1, BRAF, BRCA1, BRCA2, BRD4,
BRD7, BSN, BUD13, C2CD5, CABLES1, CACNB2, CALD1, CAMKK1, CAMSAP1, CAMSAP2, CAMSAP3, CAP2, CARMIL1, CASS4, CBARP, CCDC138, CCDC9, CCDC97, CCNF, CCNT1, CCNY, CCPG1, CD2AP, CD6, CD7,
CD74, CDC26, CDHR2, CDK12, CDKL5, CDKN1A, CDKN1B, CDR2L, CEBPZ, CECR2, CENPI, CEP131, CEP170, CEP170B, CEP57, CGB3, CGB5, CGB8, CHAMP1, CHD4, CHD6, CHD8, CHGB, CHORDC1, CIC,
CIT, CLASRP, CLDN5, CLK1, CLK3, CLK4, CNOT12, CNOT3, COL16A1, CORO7, CRACDL, CRTC1, CRYAB, CSPP1, CTCF, CTDP1, CTR9, CTTN, CUL7, CWC22, DCAF10, DCLRE1C, DCPH1, DCUN1D4, DDIT4,
DDX10, DDX41, DENND2B, DENND4A, DEPDC5, DGKZ, DHX34, DISP2, DIXDC1, DLG5, DMD, DNAJB14, DNAJC1, DNAJC21, DNMBP, DNMT1, DPH7, DRD4, DSP, DST, DVL1, DVL3, E4F1, EDC3, EEPD1,
EFS, EHBP1, EHBP1L1, EIF3G, EIF4B, EIF4ENIF1, EMSY, ENAH, EPB41, EPB41L1, EPB41L4A, EPC1, EPHA2, EPHB2, EPS15L1, ERBB2, ERBIN, ERC1, ERCC6L2, ESR1, ESR2, ETS1, EXOC3L2, EXPH5, FAAP100,
FAM117B, FAM120A, FAM161A, FAM193A, FASN, FBP1, FBXO41, FCHSD2, FGD3, FIP1L1, FKBP15, FLII, FLNA, FOXO1, FPR1, FRMD4A, FRMD4B, FRS2, FTO, GAS2L1, GBF1, GCH1, GGCT, GIT2, GLI1,
GLUL, GNA13, GNAS, GOLGA5, GON4L, GORASP1, GPATCH2, GPATCH8, GPBP1, GPBP1L1, GPRIN1, GPSM1, GRAMD1B, GRAMD2B, GRIN1, GRIN2B, GRK7, GRWD1, GTF2F1, HASPIN, HDAC4, HEATR3, HECTD1, HEXIM1, HIRIP3,
HIVEP1, HK2, HMGXB4, HNRNPL, HNRNPUL2, HR, HSH2D, HSPA5, HSPB1, HTT, ICE1, IKZF1, IKZF3, ILDR1, INAVA, ING5, IRAG1, IRF2BP2, IRF2BPL, IRS4, IRX2, IRX5, ITCH, ITPKB, JADE3,
KANK1, KANK3, KAT7, KATNIP, KCNJ1, KCNJ11, KCNJ3, KCNK5, KDM3B, KIAA1328, KIAA1671, KIF14, KIF1C, KIF20A, KIF23, KIR3DL1, KIZ, KLF13, KLF16, KLF2, KLF4, KMT2C, KMT2D, KRCC1, KSR2,
KXD1, LAD1, LAP3, LARP1, LARP7, LATS1, LATS2, LCP2, LIMA1, LIMCH1, LMNA, LMO7, LRATD2, LRBA, LRP4, LRRC41, LRRFIP1, LSM1, LUC7L3, LYL1, LYSMD4, MACF1, MADD, MAGEA1, MAGI1,
MAP1A, MAP1B, MAP1S, MAP2, MAP3K2, MAP3K4, MAP3K9, MAP4K1, MAPKAP1, MAPT, MARK1, MARK2, MARK3, MARVELD3, MAST1, MAST2, MAST4, MATR3, MBOAT2, MCF2L, MCOLN2, MCRIP2, MDM2, MDN1, MED12,
MEF2A, MEPCE, MFF, MGA, MGLL, MICAL3, MIIP, MIS18BP1, MKI67, MLLT3, MLLT6, MLXIPL, MPHOSPH8, MPLKIP, MPRIP, MRM2, MRTFB, MSN, MTA3, MTF1, MTMR2, MVB12B, MVD, MYBBP1A, MYBL1,
MYCBP2, MYO18A, MYO1F, MYO5A, MYOM3, NAB2, NASP, NCBP1, NCK1, NCOA1, NCOA6, NCOR1, NCOR2, NDN, NELFA, NEO1, NFIC, NFIX, NFX1, NGEF, NHEJ1, NHSL1, NIFK, NIPBL, NKD2,
NKTR, NLGN4X, NOP14, NOS3, NOVA2, NSRP1, NUMB, NUMBL, NYAP2, OBSCN, OGFOD1, OPRM1, ORAI1, OSBPL9, OXSR1, PACS1, PACS2, PAG1, PAGR1, PAK3, PALLD, PALM2AKAP2, PAPOLG, PARP8, PAXBP1,
PBDC1, PBXIP1, PCGF6, PCLO, PCM1, PCNX1, PDE3B, PDGFRB, PDS5A, PDS5B, PEX1, PHC3, PHF2, PHF20, PHF3, PHIP, PHLDB1, PHLDB2, PHRF1, PI4KA, PI4KB, PIANP, PIK3C2A, PIKFYVE, PIP5K1A,
PIP5K1C, PITPNC1, PLEKHA3, PLEKHA4, PLEKHA6, PLEKHN1, PLK1, PLPP7, PNISR, PNPO, POLR1A, POLR1F, POLR3C, POU5F1, PPFIBP1, PPIP5K2, PPL, PPM1G, PPM1J, PPP1R12A, PPP1R12C, PPP1R15A, PPP1R18, PPP1R1A, PPP1R1B,
PPP1R1C, PPP1R26, PPP6R3, PRAG1, PRCC, PRDM2, PRKACB, PRKD2, PROB1, PROX1, PRP4K, PRPF19, PRPF40A, PRR11, PRR36, PSMG1, PTCH1, PTDSS1, PTK2, PTPN14, PUM1, PXN, PYGO2, R3HDM1, RAB11FIP2,
RAB3IL1, RAB3IP, RACGAP1, RALGAPA1, RARA, RARG, RASAL3, RASD2, RBAK, RBBP8, RBM10, RBM12B, RBM17, RBM34, RBM5, RBM6, RC3H2, RCOR1, RECQL4, RELA, REPIN1, REPS1, REPS2, RFX5, RGL2,
RHBDD1, RIGI, RIMS1, RMI1, RNF168, RPAP3, RPL13, RPL13A, RPL15, RPL7A, RPP30, RPRD2, RREB1, RSF1, RSRC2, RTN4, RUBCN, SAC3D1, SACK1H, SAMD4A, SAMD4B, SAMD9, SAMSN1, SAP30, SAP30L,
SASH3, SATB1, SATB2, SBNO1, SCAF1, SCML4, SCYL1, SDC2, SENP7, SERPINB9, SETD1A, SETD2, SETD5, SGK3, SGO2, SGTA, SH2D3A, SHANK2, SHC3, SHKBP1, SHTN1, SIAH1, SIK2, SIPA1, SIPA1L1,
SIRT6, SKI, SKP2, SLC19A3, SLC20A1, SLC20A2, SLC4A1AP, SLC4A2, SLC4A4, SMARCAD1, SMCHD1, SMG5, SNAI1, SNIP1, SNRK, SNRPA1, SORBS1, SOX13, SP1, SP100, SPAST, SPECC1, SPEG, SPEN, SPICE1,
SPP2, SPTBN1, SRRM1, SRRM2, SRSF6, SRSF8, SSH2, STAG3, STK11IP, STK3, STK38, STK38L, STK4, STMN1, STMN2, STYXL2, SUFU, SUN2, SUPT6H, SVIL, SYNRG, SYTL1, SYTL5, TACC2, TAL1,
TBC1D1, TBC1D15, TBC1D2B, TBC1D30, TBC1D4, TCEA1, TCF20, TCOF1, TFAP2A, THOC5, THRAP3, TIAM1, TJP2, TMEM131, TMEM237, TNRC6B, TNS2, TOP2A, TOP2B, TPX2, TRAF7, TRIM33, TRIM56, TRIP12, TRPC1,
TRPM7, TRPM8, TRRAP, TSC1, TSC22D4, TSR3, TSSC4, TTC39A, TTC4, TTN, TUT7, TVP23B, UBE2O, UHRF1, ULK1, UQCRH, URI1, USP20, USP34, USP42, USP6NL, UTP18, UVRAG, UVSSA, VAMP8,
VIRMA, VPS13C, VPS13D, VWA5A, WAC, WASHC2A, WASHC2C, WBP1, WBP1L, WDR47, WNK1, WWTR1, XIRP1, YAP1, YBX2, YBX3, YEATS2, YY1, ZBTB14, ZBTB20, ZBTB24, ZBTB41, ZBTB48, ZC3H13, ZC3H18,
ZC3H3, ZC3HAV1, ZDHHC5, ZEB1, ZEB2, ZFC3H1, ZFHX3, ZFP1, ZFP28, ZFP3, ZFP62, ZFP64, ZFYVE26, ZFYVE9, ZGPAT, ZKSCAN3, ZKSCAN7, ZKSCAN8, ZMYM4, ZNF106, ZNF143, ZNF148, ZNF182, ZNF19, ZNF202,
ZNF219, ZNF224, ZNF225, ZNF226, ZNF23, ZNF234, ZNF24, ZNF250, ZNF264, ZNF268, ZNF281, ZNF282, ZNF286A, ZNF296, ZNF3, ZNF311, ZNF316, ZNF318, ZNF322, ZNF324, ZNF358, ZNF362, ZNF37A, ZNF384, ZNF397,
ZNF408, ZNF460, ZNF48, ZNF507, ZNF552, ZNF574, ZNF586, ZNF587, ZNF614, ZNF622, ZNF623, ZNF629, ZNF658, ZNF660, ZNF668, ZNF687, ZNF691, ZNF740, ZNF771, ZNF787, ZNF805, ZNF845, ZNF852, ZNF883, ZRANB1,
ZRSR2, ZSCAN12, ZSCAN30, ZSCAN31, ZSCAN5B

Kinase: PASK (PAS domain containing serine/threonine kinase)
